Organism: Homo sapiens
Source: ChEA3 tissue library, urinary
Content: genes co-expressed with the factor in samples of this tissue

Co-expressed genes (300):
CTD-2350C19.5 TRAV8-2 DNAI1 CTD-2054H24.1 RP11-552J9.14 RP11-107P7.2 RP11-716D19.1 RP11-564H18.1 OR10AK1P BTG4P1 GU182339.12 GU182347.12 RP11-529A4.15 GXYLT1P1 RHOXF1 RP13-34L8.8 MTND4LP25 IGHVII-62-1 RP1-197O17.3 LINC03052 RP11-248E9.4 BDP1P RP11-1437A8.7 RP11-23E10.7 RP11-790L1.3
IGHVII-65-1 RP1-91N13.1 RP11-100N3.2 IGHVIII-5-1 RP11-932O9.3 USP9YP11 TMEM59 GU182353.5 USP9YP27 CDY8P ELOCP12 ELOCP6 MTND1P12 RP11-450H5.3 AC005042.1 AC006499.9 AC008622.1 AC008641.1 AC010518.3 AC011380.1 AC012363.1 AC015818.6 AC016734.1 AC018902.1 AC022210.1
AC026449.1 AC055866.1 AC069499.1 AC073130.2 AC087499.8 AC096649.1 AC104581.1 AC105009.1 AC126407.1 AL135842.1 AL138751.1 AL158839.1 AL162426.1 AL356135.1 AP001888.1 CH17-184J24.2 CH17-184J24.3 CH17-184J24.4 CH17-220P3.1 CH17-220P3.2 CH17-220P3.3 CR759815.1 CR847794.1 CT476828.1 CT476828.10
CT476828.12 CT476828.13 CT476828.14 CT476828.16 CT476828.17 CT476828.18 CT476828.19 CT476828.2 CT476828.23 CT476828.24 CT476828.25 CT476828.3 CT476828.4 CT476828.6 CT476828.9 CTD-3216D2.4 DASS-397D15.4 GU182339.6 GU182354.3 GU182358.3 IGHD1-1 IGHD1-14 IGHD1-20 IGHD1-26 IGHD1-7
IGHD1OR15-1A IGHD1OR15-1B IGHD2-21 IGHD2-8 IGHD4-11 IGHD4-17 IGHD4-23 IGHD4-4 IGHD4OR15-4A IGHD4OR15-4B IGHD5-12 IGHD5-18 IGHD5-24 IGHD5-5 IGHD5OR15-5A IGHD5OR15-5B IGHD6-13 IGHD6-19 IGHD6-25 IGHD6-6 IGHD7-27 IGHV1OR16-2 IGHVIII-22-2 NMTRS-TGA3-1 OFD1P13Y
RP1-66C13.2 RP11-144A16.5 RP11-145M9.2 RP11-157B13.10 RP11-23E10.5 RP11-324E6.8 RP11-32B5.4 RP11-432M8.4 RP11-467N20.8 RP11-483E23.12 RP11-536P16.11 RP11-733D4.2 RP6-166C19.17 RP6-166C19.18 RP6-166C19.20 RP6-166C19.23 SPDYE13 TRBD1 TRDD1 TRDD2 TRDD3 TSPY16P USP9YP24 WI2-1043J20.1 XXBAC-BCX105G6.11
USP9YP12 RAB9AP2 RAB9AP5 RP11-552E4.4 RP11-1437A8.2 RP11-366N18.5 RP11-395E19.5 RP11-578F21.6 AF196972.10 AC007322.5 DEFA7P CTD-2533K21.2 GU182354.5 HPRT1P3 RPS29P28 ELOCP10 ELOCP34 RP11-586K12.7 USP9YP18 REXO1L10P RP11-390C19.1 MTND3P3 RP11-17E15.1 RP11-630H24.3 ELOCP35
CH17-223I5.10 RP11-726G23.6 TEX28P1 TEX28P2 RP11-313I2.8 RP11-147B8.3 RP11-726G23.8 RP11-281H11.2 RP11-552J9.13 TRDJ1 MTND1P1 RP13-77O11.12 AC010086.5 AC010154.2 RP11-241N4.2 RP11-56L13.6 DUXAP11 AC106901.1 MTCYBP6 PNPLA4P1 IGHVIII-25-1 RP11-373F14.1 RP11-507A3.1 AC017019.1 IGHVIII-5-2
RP11-485B17.3 IGKV3D-34 CTD-2230M5.1 IGKV3-25 CDY12P CDY13P OR4R1P ELOCP11 ELOCP16 AC008834.2 TRBV8-2 RP11-441G8.1 RP1-85D24.4 HSFY7P HSFY8P RP3-369A17.6 MTND4LP19 AC133104.2 RP11-153F5.2 CTD-2587H24.4 CH17-223I5.7 KB-1410C5.4 SIRPD RP5-1114G22.1 HYAL6P
CTD-2331H12.9 IGKV2D-19 RP11-27G13.5 RP11-715J22.1 RPS28P1 ARL2BPP10 REXO1L9P USP9YP30 RP11-683L23.6 AC006328.9 AC004866.1 ELOCP13 RP11-586K12.5 AC092628.3 RP11-536P16.8 USP9YP16 RP11-321E2.11 USP9YP23 USP9YP33 OR5BM1P RP11-474O21.2 AC006390.4 CTD-2027I19.2 RP11-856M7.7 RP11-356K22.1
CTC-550B14.10 RAB9AP4 LCE3B IGHD3-9 AP000351.1 RP11-380I20.2 RP11-19P22.3 INMT-MINDY4 RPL18AP17 RP11-421B23.2 RP5-1014O16.9 RP11-651H2.1 MED13P1 MTND3P24 VN1R36P RP11-576N17.6 AC006335.10 RP11-677O4.5 RP5-1014O16.1 IGHD2-15 GU182343.1 RP11-289I10.3 RP1-169P22.2 PHKG1P4 RBMY2UP
IGHV8-51-1 KRTAP9-11P RP11-373D7.1 RP11-93B21.1 C9orf50 RP11-175M2.1 RP11-31H15.2 RP6-166C19.12 RP6-166C19.13 RP6-166C19.15 RP6-166C19.19 RP6-166C19.21 RP11-814M22.2 RP11-196I18.2 CTD-2026G22.1 HLA-N IGKV2D-36 RP1-73A14.2 RP11-822P1.1 AC063956.1 AC063956.2 CH17-184J24.5 NDUFS5P6 RP11-424E7.5 AC002985.3

Transcription factor: ZFP2 (ZFP2 zinc finger protein)
